# LINC01487

Organism: Homo sapiens
Source: Enrichr library lncHUB lncRNA Co-Expression
Set type: genes whose expression correlates most with the named gene across public RNA-seq samples
Resource: https://amp.pharm.mssm.edu/lnchub/

Genes (100):
ACTL9, ADAM30, ADAT2, AKAP4, ATP5F1D, ATP5ME, BOLA2-SMG1P6, BPIFA3, C1orf141, C20orf173, CCDC73, CCT8L2, EPB42, FAM186A, FAM24A, FSCB, GARIN3, GATA1, GPHB5, GSTT4, GYPB, HBD, IFIT1B, IRGC, KIF2B,
KLF1, KRTAP4-16, LRTM3, LYAR, MAGEB4, MCMDC2, MFSD2B, MGAT4D, MMP20, MRPS5, MYL5, NOC4L, NXT1, OR10G3, OR10J5, OR10Q1, OR10W1, OR10Z1, OR12D3, OR14A16, OR1A1, OR1N2, OR2B3, OR2M7, OR4D9,
OR51M1, OR51V1, OR52A5, OR5AC2, OR6C65, OR6Y1, OR9Q1, PET100, PET117, POLR3F, POM121L12, POU2AF2, PPBP, PRAMEF18, PRR30, PUSL1, RBMX2, RHAG, RHD, RP9, RPL36, SLC36A3, SLFN14, SMIM26, SMIM36,
SNRPB2, SNRPD1, SPATA16, SPATA19, SPATA31E1, SPTA1, SSMEM1, STPG1, SUN5, TAS2R41, TERB1, TEX44, TEX50, TFRC, TM2D2, TMCO5A, TMPRSS12, TNP2, TPD52L3, TSLIG1, UNC5CL, WDR4, ZIM3, ZNF593, ZNRF4
